Organism: Homo sapiens
Source: miEAA, miRPathDB GO Biological process mature

microRNAs (1):
hsa-miR-21-5p

microRNA set: regulation of sodium ion transmembrane transport
